Compound: CI-1018
Species: Homo sapiens
Database: Probes & Drugs

Targets (10):
- PDE1A (phosphodiesterase 1A): biochemical pActivity 4.13
- PDE1B (phosphodiesterase 1B): biochemical pActivity 4.13
- PDE1C (phosphodiesterase 1C): biochemical pActivity 4.13
- PDE3A (phosphodiesterase 3A): biochemical pActivity 4.45
- PDE3B (phosphodiesterase 3B): biochemical pActivity 4.45
- PDE4A (phosphodiesterase 4A): biochemical pActivity 5.96; cellular pActivity 5.95
- PDE4B (phosphodiesterase 4B): biochemical pActivity 5.96; cellular pActivity 5.95
- PDE4C (phosphodiesterase 4C): biochemical pActivity 5.96; cellular pActivity 5.95
- PDE4D (phosphodiesterase 4D): biochemical pActivity 5.96; cellular pActivity 5.95
- PDE5A (phosphodiesterase 5A): biochemical pActivity 4.13
